transposable element silencing by mRNA destabilization
Drosophila melanogaster, Gene Ontology annotations

A transposable element silencing mechanism in which mRNAs transcribed from transposons are targeted for degradation.

Identifier: GO:0141008
Synonyms: post-transcriptional retrotransposon silencing
Parent terms: is a transposable element silencing; is a mRNA destabilization
Child terms with annotated genes: transposable element silencing by piRNA-mediated mRNA destabilization (8)
Aspect: biological process
Evidence codes: IC inferred by curator; IMP mutant phenotype

Genes annotated directly (4):
- tej (tejas): involved in, IMP PMID:20362446
- Fmr1 (Fragile X messenger ribonucleoprotein 1): involved in, IC PMID:25908854
- aub (aubergine): involved in, IC PMID:25908854
- Kots (Kotsubu): involved in, IC PMID:35425810

Further genes annotated to more specific terms (6):
AGO3, krimp, qin, spn-E, tapas, twin
